Organism: Rattus norvegicus
Source: Alliance of Genome Resources disease annotations
Evidence codes: IEA electronic annotation

Associated genes (1):
- Dyrk1a (dual specificity tyrosine phosphorylation regulated kinase 1A): implicated via orthology, IEA based on DYRK1A (Hsa), Dyrk1a (Mmu)

Disease: autosomal dominant intellectual developmental disorder 7
An autosomal dominant intellectual developmental disorder that is characterized by intellectual disability including impaired speech development, autism spectrum disorder including anxious and/or stereotypic behavior problems, and microcephaly and that has material basis in an autosomal dominant mutation of the DYRK1A gene on chromosome 21q22.13.
Identifier: DOID:0070037
Synonyms: autosomal dominant mental retardation 7; autosomal dominant non-syndromic intellectual disability 7; DYRK1A-RELATED CONDITION; DYRK1A-RELATED DISORDER; DYRK1A-RELATED INTELLECTUAL DISABILITY SYNDROME; DYRK1A syndrome
Parent terms: is a autosomal dominant intellectual developmental disorder
